# maintenance of blood vessel diameter homeostasis by renin-angiotensin

Organism: Mus musculus
Source: Gene Ontology annotations
Aspect: biological process
Evidence codes: IMP mutant phenotype; ISO sequence orthology; ISS sequence or structural similarity

The process in which the diameter of a blood vessel is changed due to activity of the renin-angiotensin system.

Genes annotated directly (7):
- Ace (angiotensin I converting enzyme): acts upstream of or within, ISO
- Agt (angiotensinogen): acts upstream of or within, ISO | involved in, ISO
- Agtr1a (angiotensin II receptor, type 1a): involved in, ISS; ISO
- Agtr1b (angiotensin II receptor, type 1b): involved in, ISS; ISO
- Ren1 (renin 1 structural): acts upstream of or within, ISO
- Ren2 (renin 2 tandem duplication of Ren1): acts upstream of or within, ISO
- Serpinf2 (serine (or cysteine) peptidase inhibitor, clade F, member 2): involved in, IMP PMID:18436805

Further genes annotated to more specific terms (6):
Agtr2, Cyp2j5, G6pdx, Mas1, Mrgprd, Rhoa

Identifier: GO:0002034
Synonyms: regulation of blood vessel diameter by renin-angiotensin
Parent terms: is a regulation of systemic arterial blood pressure by renin-angiotensin; is a blood vessel diameter maintenance
Child terms with annotated genes: angiotensin-mediated vasoconstriction involved in regulation of systemic arterial blood pressure (4); angiotensin-mediated vasodilation involved in regulation of systemic arterial blood pressure (5)
